axonemal central pair
Macaca mulatta, Gene Ontology annotations

Part of the axoneme consisting of the inner two microtubule doublets of the 9+2 axoneme occurring in most motile cilia.

Identifier: GO:0097540
Synonyms: axonemal microtubule central pair; axoneme central pair; axoneme microtubule central pair
Parent terms: is a cellular anatomical structure; part of axonemal central apparatus
Aspect: cellular component
Evidence codes: IEA electronic annotation

Genes annotated directly (1):
- HIGD1A (HIG1 hypoxia inducible domain family member 1A): is active in, IEA
